Dextroamphetamine
Homo sapiens, Harmonizome dataset HMDB Metabolites of Enzymes

Link: http://www.hmdb.ca/metabolites/HMDB15516
Set type: metabolite
Association: protein-metabolite associations by manual literature curation
Measurement: association by literature curation

Genes (7):
ADRA1A ADRA1B CYP2D6 SLC18A2 SLC6A2 SLC6A3 TAAR1
